PMC6191511 F1
Homo sapiens, Enrichr library PFOCR Pathways 2023

Study: PMC6191511
Set type: genes read from a pathway figure of a published paper
Resource: https://pfocr.wikipathways.org/

Genes (10):
- CA14 (carbonic anhydrase 14)
- CAR14
- CREB1 (cAMP responsive element binding protein 1)
- MAPK7 (mitogen-activated protein kinase 7)
- MAPT (microtubule associated protein tau)
- MAX (MYC associated transcriptional regulator X)
- MECOM (MDS1 and EVI1 complex locus)
- MYCN (MYCN proto-oncogene, bHLH transcription factor)
- SRF (serum response factor)
- TRA (T cell receptor alpha locus)
